Relations of Homo sapiens MEMO1 in MSigDB transcription factor motif sets, through Pathway Commons

MEMO1 has its expression controlled by AHR; KLF12; SP3; TP53.